Organism: Homo sapiens
Source: Harmonizome dataset DepMap CRISPR Gene Dependency
Set type: cell line
Association: gene-cell line associations by sensitivity of cell line to gene knockdown
Measurement: relative cell proliferation

Genes (401):
HYLS1 ARFGEF2 LCE1D TRERF1 MAP3K2 DNTTIP1 NOMO1 BMP2K MAPK7 OR2H2 PRR12 MAP2K5 OR2T5 TRAF7 SPOP CIDEB ZNF497 COQ10B RALGDS AP3D1 BSG LTAP1 PRKAA1 LUZP1 ADK
PDGFRA TSSK4 IFI30 PHF6 KLF3 DUSP4 ZNF699 WRN IFNL3 TFG SSC4D ZWILCH PGLYRP1 PPP1R35 PHIP OR2B2 PCDH11X AP1G1 MAPK14 ZNF132 SPATA31A3 AP3B1 PM20D1 OR51A4 CCSAP
AZGP1 S100B TJP2 RND2 PDLIM4 TMSB15A CRLF1 DAZAP1 ZNF644 WDR37 MAP3K4 BECN1 INPP5A DDX31 MAGT1 HNRNPH3 MYNN SSBP2 LRCH3 CCNG1 DNAJC13 IFNA17 ACOT12 ZC3HAV1 MAPKAPK2
OR4D5 GOSR1 CDK5R1 OR6M1 NOMO2 FBXW10B CDK10 HSD17B11 MTHFD1L TAF9B MIIP MYO1C TRAF3 USP17L10 ATG10 OR8H1 YWHAG RAB24 ME2 TMEM201 SLC16A1 LTB4R2 TSSK2 MDP1 LZTR1
NKAPD1 AOX1 MTCL2 TUBA3E GPBP1L1 MINK1 RHOXF2B PAGE2 CNOT12 LIN7C SPTY2D1 LRCH1 OR52N2 RBM18 ZMYM2 IPO4 LTB4R ZEB1 CLN6 VCF2 TIGD3 MDM4 NCDN SERF2 ZNF891
HMBOX1 PTP4A1 SCRIB HBS1L IRS1 A1BG GIT1 ELOA HIKESHI AKAP1 RAET1L C17orf67 ARHGEF35 CCNE2 TTC14 UROS STEEP1 SLC35A5 PAX1 ACR ADNP2 IL9R TNFSF13 PITPNM1 WSB2
CDCA3 NUSAP1 SKIC2 RBM26 ANKRD34B CBY1 ZBTB2 CTSG GATD1 BOD1L1 TM9SF1 XPO7 RPL22L1 PIH1D1 KMT2E TRIP13 OR8J3 ZNF511 PQBP1 SAMD8 UPF3A OR51I2 MARCHF6 GATA6 PHF2
SKIC3 CHRFAM7A PAQR7 MYL12A TRMT1 SLC25A51 KIAA0753 ZMIZ1 DAG1 ALDOC ZFP69 UAP1 LDLR OR4D10 ICMT EIF4ENIF1 DOCK7 LDB1 ERAP1 HDAC5 CLINT1 SLC20A1 EML3 LPCAT3 PAK1
TIMM17A TMEM39B CIMIP7 ANO8 OR8H2 RCOR1 CAVIN1 YOD1 RNF38 OR1K1 AFF4 RABL2B ZNF324 SH3BP5L ZNF580 RAD23A DDI2 SOX9 SLC7A1 KDM1A H2BC17 PLEKHN1 ZNF706 PIGO OR4K15
STX1B RBFOX2 MSANTD3 RNF123 PTGER1 PAGR1 PDIA4 OR2M7 DCAF11 BLTP1 MGAT2 GCHFR C12orf57 DHRS1 YLPM1 CAMSAP3 EYA3 CFDP1 COMT CCNI IER5L CMTM1 UBE2V2 ATP1B3 GNB3
ARID4B LYST POTEH UCHL3 IFNA21 ZFR SPANXN1 CHMP4A ESAM OR6K3 LGI1 OR2B11 CXXC1 USP25 RLIM ADRM1 EIF4E3 DNAJB6 CCM2 OR6N1 MYOZ1 CHKA DYDC1 MUC20 MTFMT
MTERF3 TEDC1 GLMN IRF9 MYL4 BPNT1 BRAP INPP5K PPP3R1 PDPR ZFAND5 UBE2Z OTUD5 RBM33 NMNAT1 ZNF479 REV1 KMT2C TMCO6 FAM177B CKMT2 PIP4K2C CLK1 PIGB PRAMEF1
NPHP3 ALAD DIPK2B DVL3 COPRS GRID1 SULT2B1 ARL10 IPMK CDIN1 CACNA2D2 DPCD XCL1 AAAS CLEC18B OR6T1 ZNF692 LRMDA HENMT1 PGP TNRC18 GPX8 TBKBP1 GATAD2A ZNF98
POTEM RBM6 SLC29A2 RANBP3 OR11L1 AKAP11 GZMH ZC3H7B OR2M5 CEP57 CLK3 UBAP2 SCARF1 R3HDM1 CITED2 STT3B ZNF446 CCNC SNRPA WDR62 EOLA1 LIPG IZUMO4 NUP188 THBD
ARMC5 POC1A PLAUR NDUFA9 SIPA1 CDS2 LGALS9 GJA9 PCYT2 TMEM50A LEP PRKAG1 DEFB134 PAK2 P4HA2 CCDC9B EDC4 TP53I3 RIPK3 CELF4 CNTNAP3 DHRS4L2 YAP1 PDE6G MTHFD1
NTN5 VPS13A DARS2 HK3 CCP110 OR52B2 WNK4 C1QTNF9B KRTAP10-3 COL7A1 KNTC1 SAFB TRNAU1AP GML EHD1 AP1S2 EIF5AL1 CLPS ITGA2B GNB2 NAA35 NIPBL ZNF148 DHODH ACAA1
OCLN

Gene list: SNU1
Stomach Adenocarcinoma cell line (Cancer Dependency Map)
Link: https://depmap.org/portal/cell_line/ACH-000932
